GO term: muscle tissue morphogenesis
Species: Danio rerio
Database: Gene Ontology annotations
Description: The process in which the anatomical structures of muscle tissue are generated and organized. Muscle tissue consists of a set of cells that are part of an organ and carry out a contractive function.
Identifier: GO:0060415
Parent terms: is a tissue morphogenesis; part of muscle organ morphogenesis
Child terms with annotated genes: cardiac muscle tissue morphogenesis (12)
Aspect: biological process
Evidence codes: IGI genetic interaction; IMP mutant phenotype; ISS sequence or structural similarity

Genes annotated directly (5):
- mylpfa (myosin light chain, phosphorylatable, fast skeletal muscle a): involved in, IMP PMID:32707087
- blzf1 (basic leucine zipper nuclear factor 1): acts upstream of or within, IGI with myo18ab PMID:27824130; IMP PMID:27824130
- cemip2 (cell migration inducing hyaluronidase 2): acts upstream of or within, IMP PMID:27471259
- arhgef28a (Rho guanine nucleotide exchange factor 28a): acts upstream of or within, IGI with myo18ab PMID:27824130; IMP PMID:27824130
- mylpfb (myosin light chain, phosphorylatable, fast skeletal muscle b): involved in, ISS

Further genes annotated to more specific terms (11):
- dpf3 (double PHD fingers 3)
- fermt2 (FERM domain containing kindlin 2)
- gja3 (gap junction protein, alpha 3)
- klf2a (KLF transcription factor 2a)
- lrrc39 (leucine rich repeat containing 39)
- mstnb (myostatin b)
- mybpc3 (myosin binding protein C3)
- pals1a (protein associated with LIN7 1, MAGUK p55 family member a)
- rbfox2 (RNA binding fox-1 homolog 2)
- tcap (titin-cap (telethonin))
- ttn.1 (titin, tandem duplicate 1)
